microRNA set: regulation of blastocyst development (GO:0120222)
Species: Rattus norvegicus
Database: miEAA, GO Annotations indirect mature

microRNAs (3):
- rno-miR-135a-5p
- rno-miR-146b-5p
- rno-miR-146a-5p
